Organism: Candida albicans SC5314
Source: Gene Ontology annotations
Aspect: biological process
Evidence codes: IEP expression pattern

Genes annotated directly (1):
- CGR1 (Cgr1p): acts upstream of or within, IEP PMID:11342110

Further genes annotated to more specific terms (6):
- CAALFM_C600260WA (ubiquitin-conjugating protein)
- FKH2 (forkhead family transcription factor)
- HAT1 (histone acetyltransferase catalytic subunit)
- HAT2 (Hat2p)
- HSL1 (protein kinase)
- RAP1 (DNA-binding transcription factor)

GO term: negative regulation of cell growth
Any process that stops, prevents, or reduces the frequency, rate, extent or direction of cell growth.
Identifier: GO:0030308
Synonyms: down regulation of cell growth; down-regulation of cell growth; downregulation of cell growth
Parent terms: is a regulation of cell growth; is a negative regulation of growth; is a negative regulation of cellular process
Regulates: negatively regulates cell growth
Child terms with annotated genes: negative regulation of unidimensional cell growth (1); negative regulation of pseudohyphal growth (5)
